AIRE (autoimmune regulator)
Homo sapiens, ChEA3 tissue library, circulatory

Content: genes co-expressed with the factor in samples of this tissue

Co-expressed genes (300):
RPS20P22, SIGLEC8, OXNAD1, C2orf92, PAG1, PLG, RP11-44F14.1, INTS6, CTD-2206N4.4, GPR82, ENPP6, RBM39, SNX29P2, SIDT1, RNF125, FAM153B, AC008914.1, TRIM52, USP15, JMJD1C, PRDM14, ACBD7, AP000769.1, ANKUB1, CCNT2,
EFCAB5, SHOC1, CRLF3, NECTIN4-AS1, MPV17L, GCSAML, RP11-453N18.1, ITK, CFAP74, AC009060.1, N4BP2L2, SPN, CCL22, SGK3, NPIPB4, SFMBT2, POTEH, CLMN, GGNBP1, RP11-182I10.1, ERN2, ZNF554, RP11-1110J8.1, SPIB, SLFN12L,
BARX2, CCDC7, CFL1P1, ZNF793, HSPE1P11, SMCHD1, GFI1B, ZNF675, RP11-2H8.4, NKTR, MTO1, AC109486.1, GLCCI1, SERPINA10, SYTL1, ZNF283, PCDH11Y, FGD2, PTPRC, TESPA1, DOCK8, NPIPB5, ZNF90P1, SNRPGP18, KANSL1,
DDX50P1, LCOR, ZG16, DGKH, IL7R, CTD-2554C21.2, SLA, CTSLP2, CSF3R, GTF2IP7, PARP8, MAK, AC073333.1, SCIMP, GALR1, SH2D6, PLA2G2C, ARGFXP2, ARHGAP15, MYO1F, LHFPL5, RP11-551L14.4, C4orf36, NPIPB9, OAZ3,
RP11-33B1.1, IFNW1, RSBN1, AKNA, MED28, TUT4, ZNF774, CFAP92, RP11-182I10.2, RP1-76C18.1, C12orf76, CTD-2062A1.2, CTD-2623N2.3, TMEM213, HELB, MED9, NCKAP1L, RP11-526D8.11, KIAA2012, PNRC1, DMTF1, TTC16, AL596220.1, RP11-157K17.5, CCNL1,
SLC27A5, GLB1L3, NWD1, ZNF431, OLA1P3, CELA3B, AC007256.5, CHRM5, SMG1P1, FCRL1, RP11-562A8.1, TMEM236, KIN, PDE6A, HSPE1P13, ATCAY, RP11-646I6.3, BRWD3, C8orf34, SPMIP5, RP11-608O8.2, RDM1, ZBTB25, KBTBD11, KCNJ13,
ZNF776, BRWD1, SORL1, SRSF12, RP11-203I2.2, LY9, WHAMMP3, BAGE2, OPRM1, A2ML1, OR7D2, RP3-449O17.1, RP11-220I1.4, HINFP, CEP85L, CCDC200, HNRNPA1P76, RP11-153M7.3, CD226, INO80D, PCDHA4, RFX3, REL, SMG1, TAS2R64P,
DELEC1, GPATCH2L, RP11-347C12.1, NIBAN3, RSRP1, PPP2R5C, B3GALNT1P1, C2CD3, AC004076.7, NPAP1, LRRC37A2, INPP4A, RP3-509L4.3, ATOSA, CHORDC1, DNAJB13, ZPR1P1, SLC11A1, TMEM161B, ZNF519, DAPP1, KCNA2, AC007790.4, SLC28A2, VCPIP1,
CCDC186, PLEKHD1, GNRHR2, ZFP42, PLXNC1, FAM13C, CLEC2D, RNF138, RP11-995C19.2, RILPL2, STK17B, RPL37P6, ACSBG1, RP11-386I23.1, ZNF430, ZNF207, RP11-507M3.1, AC243756.1, POU5F1B, CCDC88B, TMC8, MAGEB10, SCML4, GPR18, PLGLB1,
PATL2, C2orf81, TLL2, FGFR1OP2, NLRC3, RP11-381O7.3, BIN2, PRSS27, IYD, RICTOR, LRRC37B, AACSP1, RP11-52I18.1, HERC2P8, TATDN1P1, RP11-497H16.7, ZNF506, GOLGA2P5, LRRC37A3, MAF, FAM221A, MRPS17P1, RP11-1023L17.1, SATB1, PHC3,
PGBD2, AL356053.1, USP9YP21, DLEU1, PTBP2, C6orf163, ARID1B, IQANK1, CIMIP5, SMG1P3, ZNF33A, ODF2L, MBD5, MYSM1, STMND1, CPN2, SPATA6L, ANXA13, CLLU1, UNC13C, RP11-473O4.1, TRAPPC3L, KLRD1, PPP5D1P, SLC68A2P,
RP11-308D16.2, SPDYE1, CD6, TRAF3IP3, EVI2A, HCAR1, RP11-22B10.3, LUC7L, SOS2, ACSM2B, ARL17B, VMP1, RGSL1, HSPE1P19, AP3B2, NDUFA8P1, CREBZF, SLC14A2, RPS17P13, HAUS3, RP5-1000K24.2, EYS, IGFL2, PDE7A, RP11-351O1.4
